Compound: WAY-270651
Species: Homo sapiens
Database: Probes & Drugs

Targets (6):
- AMPC: biochemical pActivity 4.95
- HPGD (15-hydroxyprostaglandin dehydrogenase): biochemical pActivity 4.45
- HSD17B10 (hydroxysteroid 17-beta dehydrogenase 10): biochemical pActivity 4.4
- NPSR1 (neuropeptide S receptor 1): biochemical pActivity 4.6
- RORC (RAR related orphan receptor C): biochemical pActivity 4.65
- TSHR (thyroid stimulating hormone receptor): biochemical pActivity 5.2
